beta-D-Fructose 1,6-bisphosphate
Homo sapiens, Harmonizome dataset HMDB Metabolites of Enzymes

Link: http://www.hmdb.ca/metabolites/HMDB60444
Set type: metabolite
Association: protein-metabolite associations by manual literature curation
Measurement: association by literature curation

Genes (8):
- ALDOA (aldolase, fructose-bisphosphate A)
- ALDOB (aldolase, fructose-bisphosphate B)
- ALDOC (aldolase, fructose-bisphosphate C)
- FBP1 (fructose-bisphosphatase 1)
- FBP2 (fructose-bisphosphatase 2)
- PFKL (phosphofructokinase, liver type)
- PFKM (phosphofructokinase, muscle)
- PFKP (phosphofructokinase, platelet)
